# NONHSAG035522

Organism: Homo sapiens
Source: miEAA, NPInter mature

microRNAs (62):
hsa-miR-130b-3p, hsa-miR-708-3p, hsa-miR-106a-3p, hsa-miR-5590-3p, hsa-miR-130a-3p, hsa-miR-302b-3p, hsa-miR-494-3p, hsa-miR-19b-1-5p, hsa-miR-302a-3p, hsa-miR-142-3p, hsa-miR-106b-3p, hsa-miR-193b-3p, hsa-miR-302e, hsa-miR-301a-3p, hsa-miR-374b-3p, hsa-miR-4295, hsa-miR-454-3p, hsa-miR-362-5p, hsa-miR-374a-3p, hsa-miR-526b-3p, hsa-miR-300, hsa-miR-132-3p, hsa-miR-16-1-3p, hsa-miR-429, hsa-miR-520e-3p,
hsa-miR-369-3p, hsa-miR-155-3p, hsa-miR-200b-5p, hsa-miR-195-3p, hsa-miR-15b-5p, hsa-miR-372-3p, hsa-miR-381-3p, hsa-miR-493-5p, hsa-miR-28-3p, hsa-miR-301b-3p, hsa-miR-486-3p, hsa-miR-424-5p, hsa-miR-6835-3p, hsa-miR-520c-3p, hsa-miR-20b-3p, hsa-miR-520f-3p, hsa-miR-519d-3p, hsa-miR-520a-5p, hsa-miR-136-3p, hsa-miR-520b-3p, hsa-miR-520d-5p, hsa-miR-500b-5p, hsa-miR-212-5p, hsa-miR-93-3p, hsa-miR-214-5p,
hsa-miR-200c-3p, hsa-miR-182-3p, hsa-miR-3666, hsa-miR-373-3p, hsa-miR-652-3p, hsa-miR-1224-3p, hsa-miR-302d-3p, hsa-miR-382-5p, hsa-miR-410-3p, hsa-miR-144-3p, hsa-miR-330-3p, hsa-miR-3129-5p
